MAGED4 (Homo sapiens): relations recorded in curated interaction databases

MAGED4 interacts with AP2M1 (IntAct/BioGRID) [PMID 26186194, 28514442, 33961781]; ARHGAP36 (IntAct/BioGRID) [PMID 28514442, 33961781]; ARMC5 (BioGRID) [PMID 35687106]; CEND1 (IntAct/BioGRID) [PMID 32296183]; CHM (IntAct) [PMID 19615732]; CLEC16A (BioGRID) [PMID 36538041]; DUSP16 (BioGRID) [PMID 33961781]; EGLN3 (BioGRID) [PMID 26972000]; EID3 (IntAct/BioGRID) [PMID 21364888]; FAM86C1P (IntAct/BioGRID) [PMID 32296183]; HASPIN (BioGRID) [PMID 33961781]; INCA1 (IntAct/BioGRID) [PMID 32296183]; LCN2 (IntAct/BioGRID) [PMID 32296183]; MAPK8IP2 (IntAct/BioGRID) [PMID 21900206]; MYO10 (BioGRID) [PMID 36861887]; NSMCE3 (BioGRID) [PMID 33961781]; NSMCE4A (IntAct/BioGRID) [PMID 21364888]; PHYHIP (IntAct/BioGRID/HPRD) [PMID 16169070]; PJA1 (IntAct/BioGRID) [PMID 28514442, 33961781]; PPP1R15A (IntAct) [PMID 29109149]; PTGES3 (BioGRID) [PMID 33961781, 35271311]; RABGGTB (BioGRID) [PMID 26186194]; RAE1 (BioGRID) [PMID 19615732]; RNASEH1 (BioGRID) [PMID 33961781]; SMYD3 (BioGRID) [PMID 26186194].
MAGED4 interacts with SPSB4 (BioGRID) [PMID 33961781]; TRIM27 (IntAct/BioGRID) [PMID 20864041, 35986882]; TSPYL6 (BioGRID) [PMID 33961781]; USP9X (BioGRID) [PMID 22544753]; WDR5B (BioGRID) [PMID 33961781].